Organism: Homo sapiens
Source: Human Reference Atlas ASCT+B tables
Organ: main bronchus

Gene markers (2):
CTNNA3, MLIP

Cell type: myelinating glial cell, main bronchus
Located in: pulmonary nerve plexus
